Organism: Mus musculus
Source: Enrichr library ChEA 2022
Set type: target genes near binding peaks of a transcription factor in ChIP experiments
Resource: https://maayanlab.cloud/chea3/

Genes (23):
- Sephs1 (selenophosphate synthetase 1)
- Mynn (myoneurin)
- Baalc (brain and acute leukemia, cytoplasmic)
- Chl1 (cell adhesion molecule L1-like)
- Frem1 (Fras1 related extracellular matrix protein 1)
- Hmmr (hyaluronan mediated motility receptor (RHAMM))
- Hoxa1 (homeobox A1)
- Plekhh2 (pleckstrin homology, MyTH4 and FERM domain containing H2)
- Otx1 (orthodenticle homeobox 1)
- Rsbn1 (rosbin, round spermatid basic protein 1)
- Ngdn (neuroguidin, EIF4E binding protein)
- Idh2 (isocitrate dehydrogenase 2 (NADP+), mitochondrial)
- Pdpk1 (3-phosphoinositide dependent protein kinase 1)
- Med19 (mediator complex subunit 19)
- Arhgap18 (Rho GTPase activating protein 18)
- Lin28b (lin-28 homolog B)
- Ccdc32 (coiled-coil domain containing 32)
- Tshz1 (teashirt zinc finger family member 1)
- Pdgfra (platelet derived growth factor receptor, alpha polypeptide)
- Meis1 (Meis homeobox 1)
- Asb4 (ankyrin repeat and SOCS box-containing 4)
- Cd247 (CD247 antigen)
- Zfhx4 (zinc finger homeodomain 4)

Gene list: HOXA2 22223247 ChIP-Seq E11.5 EMBRYO Mouse
Study: PMID:22223247
